Organism: Homo sapiens
Source: miEAA, miRWalk GO mature

microRNAs (8):
- hsa-let-7a-5p
- hsa-miR-100-5p
- hsa-miR-193b-3p
- hsa-miR-221-3p
- hsa-miR-484
- hsa-miR-503-5p
- hsa-miR-744-5p
- hsa-miR-93-3p

microRNA set: GO0006432 phenylalanyl trna aminoacylation
